Set: Leukocyte intrinsic Hippo pathway functions
Species: Homo sapiens
Database: Harmonizome dataset WikiPathways Pathways 2024
Link: https://www.wikipathways.org/pathways/WP4542.html
Set type: pathway
Association: protein-pathway associations from curated pathways
Measurement: association by literature curation

Genes (34):
- CCR7 (C-C motif chemokine receptor 7)
- CD19 (CD19 molecule)
- FERMT3 (FERM domain containing kindlin 3)
- FOXO1 (forkhead box O1)
- FOXO3 (forkhead box O3)
- FOXO4 (forkhead box O4)
- FOXO6 (forkhead box O6)
- FOXP3 (forkhead box P3)
- FYB1 (FYN binding protein 1)
- ITGAL (integrin subunit alpha L)
- KNSTRN (kinetochore localized astrin (SPAG5) binding protein)
- LATS1 (large tumor suppressor kinase 1)
- LATS2 (large tumor suppressor kinase 2)
- LPL (lipoprotein lipase)
- MAPK14 (mitogen-activated protein kinase 14)
- MOB1A (MOB kinase activator 1A)
- MST1 (macrophage stimulating 1)
- NDRG1 (N-myc downstream regulated 1)
- PRDM1 (PR/SET domain 1)
- RAB13 (RAB13, member RAS oncogene family)
- RAC1 (Rac family small GTPase 1)
- RAP1A (RAP1A, member of RAS oncogene family)
- RASSF5 (Ras association domain family member 5)
- RHOA (ras homolog family member A)
- SAV1 (salvador family WW domain containing protein 1)
- STK3 (serine/threonine kinase 3)
- STK38L (serine/threonine kinase 38 like)
- TAFAZZIN (tafazzin, phospholipid-lysophospholipid transacylase)
- TEAD1 (TEA domain transcription factor 1)
- TEAD2 (TEA domain transcription factor 2)
- TEAD3 (TEA domain transcription factor 3)
- TEAD4 (TEA domain transcription factor 4)
- YAP1 (Yes1 associated transcriptional regulator)
- YWHAQ (tyrosine 3-monooxygenase/tryptophan 5-monooxygenase activation protein theta)
